Organism: Sus scrofa
Source: Gene Ontology annotations
Aspect: molecular function
Evidence codes: IEA electronic annotation

Genes annotated directly (1):
- PLEKHA8 (pleckstrin homology domain containing A8): enables, IEA

Further genes annotated to more specific terms (10):
- PHETA1 (PH domain containing endocytic trafficking adaptor 1)
- CERT1 (ceramide transporter 1)
- MTTP
- PLEKHJ1 (pleckstrin homology domain containing J1)
- GLTP
- A0A8W4FFD2
- PHETA2 (PH domain containing endocytic trafficking adaptor 2)
- TMEM63B (transmembrane protein 63B)
- GLTPD2
- PLTP

GO term: sphingolipid transfer activity
Removes a sphingolipid from a membrane or a monolayer lipid particle, transports it through the aqueous phase while protected in a hydrophobic pocket, and brings it to an acceptor membrane or lipid particle.
Identifier: GO:0120016
Parent terms: is a lipid transfer activity
Child terms with annotated genes: ceramide transfer activity (10); sphingomyelin transfer activity (1)
